cellular response to nitrogen starvation
Homo sapiens, Gene Ontology annotations

Any process that results in a change in state or activity of a cell (in terms of movement, secretion, enzyme production, gene expression, etc.) as a result of deprivation of nitrogen.

Identifier: GO:0006995
Parent terms: is a cellular response to starvation; is a cellular response to nitrogen levels
Aspect: biological process
Evidence codes: IBA biological aspect of ancestor

Genes annotated directly: involved in, IBA (12):
ATG5, ATG7, BECN1, BECN2, GABARAP, GABARAPL1, GABARAPL2, GABARAPL3, MAP1LC3A, MAP1LC3B, MAP1LC3B2, MAP1LC3C
